Organism: Homo sapiens
Source: Gene Ontology annotations
Aspect: molecular function
Evidence codes: IDA direct assay

Genes annotated directly (3):
- ALKBH1 (alkB homolog 1, histone H2A dioxygenase): enables, IDA PMID:27745969
- ALKBH7: enables, IDA PMID:34253897
- FTO (FTO alpha-ketoglutarate dependent dioxygenase): enables, IDA PMID:30197295

GO term: tRNA demethylase activity
Catalysis of the removal of a methyl group from one or more positions within a tRNA molecule.
Identifier: GO:1990984
Parent terms: is a oxidative RNA demethylase activity; is a catalytic activity, acting on a tRNA
